Drug targets in DrugBank (Homo sapiens), drug, status and target genes

AR-AO-14418 (experimental): GSK3B, GSK3A
Elraglusib (status not stated): GSK3B
ISOQUINOLINE-5-SULFONIC ACID (2-(2-(4-CHLOROBENZYLOXY)ETHYLAMINO)ETHYL)AMIDE (experimental): GSK3B, PKIA, PRKACA, AKT2
LY-2090314 (status not stated): GSK3B, GSK3A
Lithium carbonate (approved): GSK3B, GRIA3, IMPA1, IMPA2
Lithium cation (experimental): GSK3B, GRIA3, IMPA1, IMPA2
Lithium citrate (approved): GSK3B, GRIA3, IMPA1, IMPA2
Lithium succinate (experimental): GSK3B, GRIA3, IMPA1, IMPA2
N-(5-METHYL-1H-PYRAZOL-3-YL)-2-PHENYLQUINAZOLIN-4-AMINE (experimental): GSK3B, AURKC, SRC, CAMK1D
N-[(1S)-2-amino-1-phenylethyl]-5-(1H-pyrrolo[2,3-b]pyridin-4-yl)thiophene-2-carboxamide (experimental): GSK3B, AKT2
O6-CYCLOHEXYLMETHOXY-2-(4'-SULPHAMOYLANILINO) PURINE (experimental): GSK3B, CCNA2, CHEK1, CDK4, CDK2
SB-409513 (experimental): GSK3B
Tideglusib (withdrawn): GSK3B
Latrunculin A (experimental): GSN, ACTA1
2-(2-PHENYL-3-PYRIDIN-2-YL-4,5,6,7-TETRAHYDRO-2H-ISOPHOSPHINDOL-1-YL)PYRIDINE (experimental): GSR
3,6-dihydroxy-xanthene-9-propionic acid (experimental): GSR
3-(Prop-2-Ene-1-Sulfinyl)-Propene-1-Thiol (experimental): GSR
3-nitro-L-tyrosine (experimental): GSR
3-sulfino-L-alanine (experimental): GSR, PAPOLA, PRDX2
6-(3-METHYL-1,4-DIOXO-1,4-DIHYDRONAPHTHALEN-2-YL)HEXANOIC ACID (experimental): GSR
Carmustine (approved): GSR
Glutathionylspermidine disulfide (experimental): GSR
Nadide (experimental): GSR, ALDH2, GANAB, MGAM, HSD17B1, GAA, IMPDH2, HMGCR, GANC, BLVRA
Cysteine (approved, nutraceutical): GSS, GOT1, GOT2, CSAD, NFS1, GCLC, CBS, CTH, CDO1, CARS1, GCLM, MGMT, CARS2
gamma-Glutamylcysteine (experimental): GSS
2-Hydroxyethyl Disulfide (experimental): GSTA1
N-(4-Aminobutanoyl)-S-(4-methoxybenzyl)-L-cysteinylglycine (experimental): GSTA1
4-S-Glutathionyl-5-pentyl-tetrahydro-furan-2-ol (experimental): GSTA3
GLUTATHIONE SULFINATE (experimental): GSTK1
(9S,10S)-9-(S-glutathionyl)-10-hydroxy-9,10-dihydrophenanthrene (experimental): GSTM1
Zinc trihydroxide (experimental): GSTM1
Glutathione disulfide (approved, experimental): GSTM2, GSR, MGST1, GSTA1
S-(2,4-dinitrophenyl)glutathione (experimental): GSTM2, GSTM1
S-Methyl glutathione (experimental): GSTM2
1-Hydroxy-2-S-glutathionyl-3-para-nitrophenoxy-propane (experimental): GSTM4
S-octylglutathione (experimental): GSTM4
gamma-Glutamyl[S-(2-iodobenzyl)cysteinyl]glycine (experimental): GSTM4, PDE5A, PDE9A
(9R,10R)-9-(S-glutathionyl)-10-hydroxy-9,10-dihydrophenanthrene (experimental): GSTP1, GSTM1
Canfosfamide (status not stated): GSTP1
Cibacron Blue (experimental): GSTP1, HPGDS, NQO1
